Phenotype: Radial deviation of thumb terminal phalanx
Species: Homo sapiens
Database: Human Phenotype Ontology gene annotations
Identifier: HP:0005895
Parent terms: is a Abnormality of the distal phalanx of the thumb

Genes with this phenotype in their diseases (3):
- CREBBP (CREB binding lysine acetyltransferase): Rubinstein-Taybi syndrome due to CREBBP mutations (OMIM:180849)
- EP300 (EP300 lysine acetyltransferase): Rubinstein-Taybi syndrome due to CREBBP mutations (OMIM:180849)
- GLI1 (GLI family zinc finger 1): polydactyly of a biphalangeal thumb (OMIM:174400)
